# PMC3180440__F2

Organism: Homo sapiens
Source: Harmonizome dataset PFOCR Pathway Figure Associations 2023
Set type: pathway

Regulation of the early myogenic transcriptional program by the kinome (Pathway Figure Optical Character Recognition, )

Genes (8):
CDK2, CDK4, CDK1, FOXO1, CDK6, PDK1, AKT1, GIP

Study: PMC3180440
Link: https://pfocr.wikipathways.org/figures/PMC3180440__F2.html
